Organism: Homo sapiens
Source: UniBind robust binding sites (part 1 of 2)
Method: ChIP-seq peaks with a well-placed motif match, within 1000 bases of a transcription start site; from most of the collection's experiments

Genes with a site, most supported first (5207):
AL645608.2 PEF1 ENSG00000235790 AC114488.3 AL513166.1 VAV3 VAV3-AS1 TMEM9 ZBTB18 KIAA1217 ZNF503 ZNF503-AS2 PPFIBP2 CCDC86 KRT4 ENSG00000241146 PRR13 ENSG00000257379 BTG1 ENSG00000245904 LINC00173 HSPB8 N4BP2L1 PSMA3 FOXN3
FOXN3-AS2 AC012409.1 ENSG00000259579 ZNF267 AC027279.2 ENSG00000278918 LINC02097 PPP5C PIH1D1 OTX1 LOC124906194 LYPD6B AL121761.1 RIN2 SALL4 MIR4756 AJ009632.2 RFT1 KCTD6 AC116036.2 CIP2A DZIP3 NLGN1 ENSG00000225742 FGF5
OTUD4 FBXO8 CEP44 CDH18 RN7SL132P LNCMB2 ENSG00000253181 ZFHX4 RIGI RERE DDI2 PNRC2 NR0B2 AC119677.1 TMEM59 LINC01767 DNAJB4 AC103591.3 VPS45 ENSG00000285184 GATAD2B LOC101928059 CRPP1 RASAL2 FLVCR1
FLVCR1-DT RAB3GAP2 ENSG00000227585 AL360013.3 ENSG00000242147 FAM107B EPC1 EGR2 ENSG00000228065 ZNF503-AS1 AL589863.2 ANKRD1 ENSG00000255207 SERPING1 AP001652.1 ENSG00000289058 UVRAG ENSG00000255507 PDGFD FXYD6-AS1 THYN1 CREBL2 CISTR METTL25 CCDC59
DUSP6 LINC01619 RIMBP2 STX2 ENSG00000247381 NBEA ENSG00000176124 DLEU2 ENSG00000275559 ENSG00000276089 TRAV41 ENSG00000279656 FKBP3 FANCM ENSG00000284959 AL136040.2 SEL1L EVL MEG3 SIVA1 ENSG00000259280 MEIS2 AC078909.1 ENSG00000288808 AC025271.3
AC090181.2 AC012291.2 MRTFB TBC1D10B TPPP3 DRC3 TOM1L2 ALKBH5 KRT15 JUP ENSG00000262879 ENSG00000227036 OTOP3 MXRA7 AC005837.4 TTC39C TSHZ1 RAB11B MIR4999 RAB11B-AS1 YJU2B ZNF429 ENSG00000267375 ZNF837 COX7A2L
DGUOK-AS1 NIF3L1 C2orf80 USP40 AL158042.1 AL161938.1 GDF5 CEP250 MIR1289-1 ZFP64 AL391097.3 CCT8 GRIK1-AS3 PDXK EIF3D ENSG00000287236 SUN2 EGOT RFTN1 RARB MAP4 RN7SL418P TM4SF4 VEPH1 SLC2A2
LINC02015 EIF2B5 ENSG00000272721 NACAP5 HNRNPDL COPS4 ADH1A ENSG00000280711 ENSG00000248958 LINC02241 NADK2 ENSG00000250678 ENSG00000249112 ENSG00000248752 CSF2 DIAPH1 ENSG00000228737 RNU7-156P ENSG00000253348 ENSG00000279368 ENSG00000203498 LOC105374910 AL008729.2 ENSG00000234261 PRICKLE4
CLIC5 SPACA1 CNR1 ARHGAP18 LINC01013 ENSG00000280155 PHF14 HOXA2 CT66 RPL7P30 RNU6-532P SEM1 CLDN15 LOC105375448 TRIM24 KCNH2 AC124067.1 AC124067.2 TCF24 PREX2 LACTB2 XKR9 ENSG00000285579 FABP5 INTS8
DCSTAMP AC100872.2 PCAT2 IFT74 IFT74-AS1 SHB AL161447.2 RNU6-1039P TBL1X MID1 ENSG00000288759 OGT ENSG00000270446 RPL22 VPS13D DHRS3 ENSG00000288927 ENSG00000291077 AL139254.3 AL590609.3 RCAN3 ENSG00000284657 MRPS15 ENSG00000290111 NFYC
TMEM125 MED8 SZT2 TOE1 MUTYH TESK2 ENSG00000288208 ATPAF1 LINC00853 ENSG00000225506 ENSG00000226133 ELAVL4 ELAVL4-AS1 OSBPL9 TCEANC2 LINC01755 ENSG00000260971 NFIA USP1 CTH SLC44A5 FUBP1 ADGRL2 HS2ST1 SELENOF
ZNF644 TGFBR3 ALG14 RTCA ENSG00000224616 MOV10 RSBN1 AL137856.1 RNVU1-23 PRKAB2 ENSG00000180867 AC242426.2 CHD1L RNVU1-21 MIR5087 MCL1 LOC107985203 GOLPH3L PSMB4 TUFT1 AL365436.2 SLC25A44 DUSP23 TOMM40L DUSP12
ATF6 ATF6-DT POU2F1 ENSG00000272205 MPC2 DCAF6 ENSG00000227722 ENSG00000231424 FMO4 VAMP4 RABGAP1L CACYBP LOC105371622 RALGPS2 GS1-204I12.4 KCNT2 NEK7 PPP1R12B GOLT1A PLEKHA6 ENSG00000226330 SLC60A1 RASSF5 PFKFB2 YOD1
USH2A ESRRG TGFB2 ENSG00000232480 STUM RNA5SP78 LINC01132 FMN2 FH ENSG00000270859 DRC8 ENSG00000272195 ENSG00000289892 AL355870.1 SKIDA1 C10orf67 C10orf67-AS1 ENSG00000289412 TMEM72 DEPP1 NCOA4 ANK3 ARID5B JMJD1C CTNNA3
HK1 DNAJB12 PLA2G12B MSS51 AC063962.1 KAT6B AC010997.3 ENSG00000272692 LRMDA LCOR SCD ENSG00000231188 HIF1AN LINC03191 BTRC SH3PXD2A COL17A1 MXI1 TCF7L2 HABP2 NHLRC2 ENSG00000227307 FGFR2 C10orf143 IGF2
ZNF195 LMO1 TMEM41B SOX6 PIK3C2A LDHA TSG101 ENSG00000289499 NAT10 EHF ALKBH3 ENSG00000246250 ENSG00000255267 ATG13 HARBI1 ZNF408 ARHGAP1 CNOT12 AP000781.1 ZDHHC5 MED19 TMX2 TMX2-CTNND1 LPXN FAM111B
ENSG00000289635 DTX4 TMEM109 TMEM138 CYB561A3 WDR74 RNU2-2 SLC3A2 SYVN1 ANAPC15 FCHSD2 DLG2 TMEM126A CNTN5 ALKBH8 EXPH5 ZC3H12C AP001781.1 PIH1D2 NKAPD1 CADM1 ENSG00000256717 ENSG00000279771 GRIK4 MIR100HG
LOC124900305 SCN3B ZNF202 ENSG00000290080 TMEM218 ENSG00000289631 RPL35AP26 ENSG00000257271 NTM WNK1 RAD52 DCP1B AC005342.1 ENSG00000272921 LINC02443 COPS7A AC125494.3 ENSG00000288814 LRRC23 ENSG00000255958 LINC02366 ATF7IP SPX C2CD5 ENSG00000250166
AMN1 AMN1-AS1 YARS2 AC087588.3 ENSG00000269514 LARP4 KRT7-AS ENSG00000289854 AC079310.1 RAB5B CS ENSG00000257303 MBD6 DDIT3 PHLDA1 ENSG00000257839 SNRPGP20 LRRIQ1 TSPAN19 PLEKHG7 NT5DC3 ENSG00000257327 TXNRD1 SART3 AC084876.1
MAPKAPK5 MAPKAPK5-AS1 ENSG00000292259 AC125603.1 LINC00934 MLEC ENSG00000286586 LINC01089 DENR ENSG00000280364 PARP4 LOC105370122 SHISA2 LINC00415 MTIF3 ENSG00000289827 CDX2 USPL1 HMGB1 ENSG00000237879 LINC02343 ELF1 COG3 LCP1 LINC00562
SUCLA2 NUDT15 VPS36 SLITRK6 GPR180 MBNL2 IRS2 ING1 AL355075.6 PNP LOC101929718 HNRNPC ENSG00000256221 TRAJ21 TRAJ20 LRP10 PRMT5 PRMT5-DT PABPN1 DCAF11 NRL NFATC4 AL161663.2 LINC03199 ENSG00000258690
LOC112268136 PNN VCPKMT SOS2 SAV1 ENSG00000289866 GNG2 ESR2 ATP6V1D EIF2S1 RDH11 RBM25 LINC02288 AHSA1 VIPAS39 ENSG00000258752 EFCAB11 ENSG00000259053 DICER1 DICER1-AS1 GLRX5 SNHG10 ENSG00000259059 RCOR1 AL132712.1
APBA2 GOLGA8B ZNF770 EXD1 CHP1 TYRO3 ENSG00000259838 LOC105370791 EHD4 PLA2G4E-AS1 AC051619.7 GALK2 COPS2 ENSG00000259467 SLC27A2 WDR72 CCPG1 PIERCE2 RNF111 ICE2 RORA-AS1 MIR422A DENND4A SNAPC5 MIR4512
C15orf61 IQCH-AS1 MAP2K5 ENSG00000245750 TLE3 NEO1 COX5A ZFAND6 SCDAL AC118658.1 ADAMTS17 SNRPA1 SNRPA1-DT ENSG00000289222 ZNF263 ZNF174 ZSCAN32 ENSG00000261810 UBL5P4 ENSG00000262801 GP2 PALB2 DCTN5 SH2B1 FBRS
SALL1 LOC105371256 CHD9 ENSG00000280392 OGFOD1 NUDT21 CIAPIN1 COQ9 TK2 Y_RNA CYB5B DHODH VAT1L MAF BANP ANKRD11 ENSG00000262445 SPAG7 ASGR1 AC129492.2 SNORD118 RANGRF KRABD2 SNHG29 ENSG00000277108
SPECC1 DHRS7B ENSG00000273171 RSKR AC005726.1 DHRS13 PHF12 CDK12 ENSG00000264488 EIF1 RPL27 WHSC1L2P ACBD4 HEXIM2 ENSG00000224505 NFE2L1-DT SKAP1-AS2 TTLL6 NGFR ENSG00000279036 TOB1 TOB1-AS1 SPAG9 AKAP1 AKAP1-DT
MRPS23 RNF43 MTMR4 ENSG00000289147 YPEL2 TACO1 SNORD104 SNHG25 SNORA50C ENSG00000281311 RGS9 AC097641.2 GRB2 ENSG00000265342 MIR3678 RNF157-AS1 CYTH1 BAIAP2 BAHCC1 ENSG00000279692 AP005202.1 LOC124904242 AP000864.1 AFG3L2 LAMA3
ZNF521 AC006249.1 GAREM1 MAPRE2 LOC101927879 LINC00907 CXXC1 MRO TCF4 RPLP0P12 CDH20 PHLPP1 RTTN LOC105372180 ZNF516-AS1 PLK5 AC027307.1 SGTA ENSG00000288906 KHSRP SLC25A23 PRKCSH ODAD3 TRMT1 DCAF15
TPM4 ZNF738 ZNF681 AC020905.1 ZFP14 ENSG00000266973 ZNF566 ZNF566-AS1 ZNF790 ZNF540 ZNF571 PSMD8 PAF1 MED29 EID2B AC011500.3 HNRNPUL1 B9D2 TMEM91 CEACAM6 ARHGEF1 ENSG00000213904 TOMM40 ENSG00000267282 ERCC1
ENSG00000279407 CCDC61 GRWD1 RRAS SCAF1 PRMT1 ZNF614 ZNF432 AC011468.5 PPP6R1 ISOC2 ZNF524 FIZ1 ZNF543 ZNF749 ZNF8-ERVK3-1 ZNF8-DT ZNF8 ZNF324B MZF1 RPL23AP79 ENSG00000236790 YWHAQ TRIB2 AC009486.2
RDH14 YPEL5 CYP1B1 GALM AC093833.1 AC009236.2 CALM2 ENSG00000273269 AC073283.2 FBXO11 LOC100506235 RNU6-433P PNPT1 FAM161A ENSG00000289247 TMEM17 EHBP1 SPRED2 LOC105369167 LINC01812 DCTN1 PCGF1 KDM3A EIF2AK3 EIF2AK3-DT
TSGA10 LIPT1 ENSG00000273155 TSLIG2 ENSG00000272994 EDAR POLR1B GPR39 UBXN4 DARS1 DARS1-AS1 LYPD6 AC074099.1 ACVR1 UPP2 TANK ENSG00000224467 CSRNP3 SLC25A12 HAT1 AC074286.1 OSBPL6 PDE1A NUP35 INPP1
STAT1 DNAH7 PGAP1 COQ10B SATB2 SATB2-AS1 PPIL3 KLF7 MIR7845 CRYGC CPS1 LANCL1 AC108066.1 LINC00607 ENSG00000233143 RHBDD1 ENSG00000290086 HDAC4 HDAC4-AS1 AL034548.1 ESF1 NDUFAF5 FLRT3 SMIM26 ENSG00000284776
LOC284788 TM9SF4 NOL4L MAFB GDAP1L1 ZNF335 ENSG00000215452 LOC100131496 ZMYND8 AL137078.2 CEBPB-AS1 ADNP ADNP-AS1 TSHZ2 ENSG00000287886 MIR99AHG NCSTNP1 HEMK2 ENSG00000232608 ENSG00000227702 RIPK4 ENSG00000289513 MIR6815 CECR3 UFD1-AS1
C22orf39 UFD1 CDC45 P2RX6 ENSG00000284130 ENSG00000235237 GTPBP1 RPL3 LOC101927344 VGLL4 AZI2 ENSG00000283563 CLASP2 LRRFIP2 C3orf86P ZNF501 SLMAP PDHB ADAMTS9-AS1 PDZRN3 ROBO2 CGGBP1 C3orf38 PCNP PHLDB2
MIR567 ENSG00000288079 ANAPC13 CEP63 ENSG00000288700 NME9 FAIM SLC25A36 MBNL1 MBNL1-AS1 RPL21P42 PLCH1 RN7SKP46 RSRC1 IFT80 SMC4 SPTSSB HMGN2P26 AC007849.1 RPL22L1 PIK3CA PIK3CA-DT ENSG00000233885 EPHB3 DNAJB11
TBCCD1 TMEM44 ENSG00000229334 ENSG00000225770 ZNF721 FGFRL1 ENSG00000251148 PPARGC1A RBPJ RELL1 RHOH LIMCH1 AC108050.1 CORIN-AS1 LNX1 CEP135 EXOC1-AS1 UGT2B7 AFM G3BP2 CNOT6L ENSG00000289379 RASGEF1B SEC31A THAP9
THAP9-AS1 ENSG00000249262 PPM1K PPM1K-DT PPP3CA UBE2D3 ENSG00000246560 AC078850.2 LOC124900883 SLC7A11 ELF2 RAB33B RAB33B-AS1 ENSG00000290022 SCOC TBC1D9 ENSG00000273472 USP38 USP38-DT C4orf51 AC097372.1 ARHGAP10 NR3C2 AC023424.3 RAPGEF2
CBR4 ENSG00000251445 CLCN3 HPF1 HMGB2 ENSG00000288728 AGA ENSG00000177822 ICE1 ICE1-DT AC027335.1 RPL19P11 RAI14 TMEM267 AC114956.3 SLC38A9 RAB3C SREK1IP1 CWC27 MAST4 ENSG00000229666 S100Z TBCA AC026726.1 ENSG00000289462
MEF2C ADGRV1 MIR2277 ENSG00000287180 LNPEP RIOK2 AC008883.3 GIN1 PPIP5K2 NUDT12 FER FEM1C LOC124901048 SEMA6A TNFAIP8 CEP120 AC109464.2 ALDH7A1 MARCHF3 PPP2CA MIR3661 ENSG00000272772 ENSG00000270177 HSPA9 TMCO6
TAF7 ENSG00000288095 ENSG00000285605 TCERG1 RPS14 DCTN4 HAVCR2 MED7 EBF1 LINC02202 GABRG2 UBTD2 CREBRF BOD1 GRK6 ZFP62 PSMG4 GCNT2 SMIM13 ENSG00000289863 LOC105374971 DCDC2 KIAA0319 AL160400.1 SLC17A4
H4C1 H3C2 ABT1 ZSCAN31 ZSCAN12 PPIL1 AL109615.4 RPL36P10 ENSG00000146147 LMBRD1 EEF1A1 SENP6 LINC02542 SLC35A1 UBE2J1 CASP8AP2 SIM1 LIN28B PREP ENSG00000286084 FIG4 AK9 WASF1 CDC40 CDK19
RPF2 MARCKS FRK DSE TSPYL4 HINT3 TBPL1 MAP7 RN7SKP299 ENSG00000288714 HIVEP2 PEX3 ADAT2 RNA5SP221 SHPRH STXBP5 STXBP5-AS1 SASH1 SYNE1-AS1 AGPAT4 UNC93A AFDN PSMB1 TBP TNRC18
ENSG00000290091 LOC107986763 ARL4A CRPPA ITGB8 SP4 HNRNPA2B1 HOTAIRM1 ENSG00000274396 ENSG00000274864 ENSG00000276771 ENSG00000277694 ENSG00000196295 GARS1 LSM5 ELMO1 INHBA-AS1 PHTF2 SRI CFAP69 ENSG00000289836 CYP51A1 CYP51A1-AS1 KRIT1 ENSG00000285953
ENSG00000289027 PEX1 RBM48 ENSG00000225329 FOXP2 ING3 CEP41 LOC101928782 AC083870.1 LOC728743 FASTK SMARCD3 DPP6 LOC101927914 AC022784.2 TRMT9B MTUS1 ENSG00000279041 UNC5D STAR AP3M2 AC103724.3 THAP1 ENSG00000286837 ENSG00000253623
AC021785.1 SLCO5A1 SLCO5A1-AS1 EYA1 LINC01607 LOC124901966 LINC02906 LOC101927588 ENSG00000253227 TRIB1 ENSG00000279786 DGAT1 VLDLR VLDLR-AS1 SPATA6L LURAP1L-AS1 ENSG00000291185 BNC2-AS1 DCTN3 VCP GNA14-AS1 TLE4 ENSG00000285907 AL133477.3 ZNF510
INVS TMEM245 MIR7150 SLC25A25 NAIF1 ENSG00000234771 LINC01503 AL445645.1 CACFD1 ZRSR2 AL592164.1 KCND1 KDM5C YIPF6 ENSG00000289038 SLC25A53 RN7SKP81 VMA21 AF274853.1 CDK11A ENSG00000227775 NADK ENSG00000237728 ERRFI1 ENSG00000227634
SPSB1 LINC02606 RNA5SP40 RPL9P11 KIF1B AL354956.1 DFFA PEX14 CASZ1 MTHFR RNU5E-1 AL021155.5 RNU5E-4P KAZN TMEM51 TMEM51-AS1 ENSG00000215720 FBLIM1 CPLANE2 MST1L ENSG00000290851 ARHGEF10L LINC01654 ENSG00000240490 ENSG00000158747
MICOS10 MICOS10-DT ENSG00000270136 ENSG00000226396 VWA5B1 SH2D5 AL663074.1 ENSG00000234397 ENSG00000229106 SRSF10 IFNLR1 STPG1 ZPLD2P UBXN11 CD52 LIN28A LOC124904769 ARID1A ENSG00000290006 SLC9A1 ENSG00000233975 IFI6 ATP5IF1 ENSG00000290123 SESN2
SNORA73B TAF12 AL360012.1 RNU11 EPB41 RN7SKP91 SDC3 LDC1P ENSG00000284543 SPOCD1 TMEM39B AL445248.1 KPNA6 LCK BSDC1 AK2 MIR3605 ZMYM6 ZMYM1 ENSG00000271741 EVA1B STK40 AC117945.1 LOC124904023 AL353604.1
ENSG00000273637 MACF1 LOC130932201 LINC02811 FOXJ3 AC096540.1 KDM4A ENSG00000284989 RNU5D-1 BEST4 EIF2B3 PPIAP36 GPBP1L1 TMEM69 RAD54L EFCAB14 RPL21P24 CDKN2C TTC39A NRDC RAB3B ORC1 PRPF38A LOC100652967 CPT2
MIR4781 MRPL37 CYB5R5 PARS2 PLPP3 C8A AL035411.3 HSD52 HOOK1 PATJ KANK4 LINC01739 AL162400.3 CACHD1 LINC01359 AK4 DNAJC6 SGIP1 MIR3117 C1orf141 SERBP1 ENSG00000238139 GADD45A PRKACB ENSG00000240520
DNASE2B SH3GLB1 CLCA4-AS1 LMO4 GBP2 LINC02788 BTBD8 TMED5 CCDC18 ENSG00000224093 BCAR3 MTATP6P13 MTCO3P21 MTND3P21 ENSG00000250890 SLC44A3-AS1 CNN3 PALMD AC099670.3 OLFM3 AMPD2 GNAT2 AHCYL1 LAMTOR5 LAMTOR5-AS1
CEPT1 DRAM2 INKA2-AS1 KCND3-IT1 LRIG2 LRIG2-DT BCAS2 NRAS CSDE1 NHLH2 ATP1A1-AS1 TTF2 SPAG17 LOC105378930 REG4 RNVU1-31 PDZK1 LIX1L-AS1 RBM8A ENSG00000280778 LOC124904613 RPL7AP15 LOC128071544 RNVU1-27 ENSG00000289041
TARS2 ARNT RNU6-884P CDC42SE1 MLLT11 LYSMD1 ENSG00000163156 PIP5K1A TDRKH TDRKH-AS1 AL450992.3 FLG-AS1 ENSG00000238279 ENSG00000231827 RAB13 ENSG00000285641 AQP10 ADAR KCNN3 PMVK AL451085.1 SCAMP3 FDPS RIT1 KHDC4
TSACC CCT3 MIR9-1HG MEF2D CRABP2 PRCC FCRL2 ENSG00000231100 ENSG00000290105 SLAMF7 USF1 ENSG00000289121 DEDD APOA2 MIR5187 ENSG00000230739 CCDC190 RNA5SP63 PBX1 PBX1-AS1 RXRG RPL21P27 FAM78B TADA1 TIPRL
ATP1B1 GORAB GORAB-AS1 DNM3 C1orf105 ENSG00000227177 TEX50 DARS2 CENPL RPL30P1 RABGAP1L-AS1 BRINP2 ANGPTL1 FAM20B ENSG00000230124 ENSG00000251520 AL162431.1 ENSG00000289573 RNASEL LAMC2 NIBAN1 ENSG00000279838 PRG4 TPR ODR4
LINC01036 RGS2-AS1 RNU6-570P AC097065.2 AC104461.1 DDX59 DDX59-AS1 CAMSAP2 ELF3 ENSG00000234678 AL691482.3 ENSG00000232296 ENSG00000228288 AC098934.4 ENSG00000224671 LINC01353 PRELP ATP2B4 AL592146.1 MDM4 TMCC2 ENSG00000225063 LEMD1-AS1 LEMD1 NUCKS1
PM20D1 C1orf116 C4BPAP2 ENSG00000203709 ENSG00000289071 PLXNA2 AL023754.2 CAMK1G RNU5A-8P TRAF5 NEK2-DT DTL INTS7 ATF3 ANGEL2 ENSG00000283518 XRCC6P3 ENSG00000231529 MARK1 MTARC2 DUSP10 AL513314.1 MIA3 FAM177B AL359979.1
DEGS1 CNIH4 WDR26 LOC102723834 SRP9 ENSG00000275406 RN7SKP276 TTC13 LOC105373170 SIPA1L2 PCNX2 ENSG00000251508 AL360006.1 COA6 COA6-AS1 AL161640.1 LINC00184 ENSG00000289377 LINC01348 MTND4P10 MTND4LP21 MTND3P8 ENSG00000237922 LGALS8 LGALS8-AS1
AL359259.1 AL358176.4 AL359764.2 KMO SDCCAG8 AL645465.1 COX20 BX323046.2 HNRNPU BX323046.1 RNU6-999P KIF26B-AS1 CHCHD4P5 ZNF670-ZNF695 ZNF670 ZNF669 ENSG00000286747 DIP2C-AS1 ADARB2 ENSG00000287023 AKR1C3 AKR1C4 UCN3 NET1 LOC105376381
PFKFB3 ENSG00000270811 LINC02642 ITIH5 CELF2 USP6NL UPF2 CDC123 NUDT5 OPTN CCDC3 ENSG00000289266 MEIG1 ENSG00000228181 STAM STAM-DT ENSG00000235020 CACNB2 ENSG00000240291 MALRD1 MIR1915HG MIR1915 DNAJC1 MSRB2 ENSG00000279029
ENSG00000228667 ENKUR GAD2 ABI1 ACBD5 ENSG00000235679 MAP3K8 AL359532.1 ARHGAP12 ENSG00000228816 CUL2 CREM ZNF25-DT CSGALNACT2 CSGALNACT2-DT AL353801.3 MAPK8 ARHGAP22 C10orf53 ASAH2 AL117341.1 PCDH15 TFAM RN7SKP196 PHYHIPL
AC026391.1 MRLN CCDC6 CABCOCO1 LOC124902439 ENSG00000277056 LRRTM3 ENSG00000289325 RNU6-1250P DDX21 PCBD1 ENSG00000289592 USP54 AC073389.1 SYNPO2L-AS1 ENSG00000279689 NDST2 AC018511.5 RN7SL518P AL731575.1 ENSG00000225652 RPS24 ENSG00000228683 ZCCHC24 NRG3
CDHR1 RPL11P3 ACTA2-AS1 FAS IFIT2 LOC124902477 IFIT3 ENSG00000224851 PCGF5 HECTD2 TNKS2 CPEB3 MARCHF5 FRA10AC1 AL157396.1 ENSG00000280485 PLCE1 SORBS1 AL136181.1 PIK3AP1 ARHGAP19 ARHGAP19-SLIT1 DNMBP OLMALINC ENSG00000289301
SLF2 AL138762.1 AL133387.1 OGA KCNIP2-AS1 Metazoa_SRP PPRC1 ACTR1A NT5C2 TAF5 SORCS1 RN7SKP288 SHOC2 BBIP1 AL136119.1 PLEKHS1 ABLIM1 LOC101927692 TRUB1 HSPA12A SHTN1 AC023283.1 EMX2 EMX2OS INPP5F
ENSG00000223455 LINC02930 ATE1 TACC2 DMBT1 FAM53B AL157888.1 UROS DHX32 AL355537.1 ENSG00000235010 VENTX RPLP2 AP2A2 TNNT3 IGF2-AS KCNQ1OT1 ENSG00000230593 OR51R1P MMP26 OR52J2P ENSG00000229093 OR51M1 OR51I2 OR56A1
CNGA4 SMPD1 APBB1 TAF10 EIF3F DENND2B ZNF143 ZNF143-AS1 ENSG00000289518 ADM ENSG00000254554 AC124276.1 BTBD10 CYP2R1 C11orf58 SERGEF HPS5 GTF2H1 SPTY2D1 NAV2-AS3 NELL1-AS1 ANO3 AC090791.1 ENSG00000254489 AL137804.1
ELP4-AS1 PAX6 ENSG00000281880 ENSG00000285283 QSER1 LMO2 ENSG00000220204 ENSG00000255443 AL135934.1 LRRC4C AC068205.1 MAPK8IP1 CREB3L1 AMBRA1 ARFGAP2 PSMC3 AC090559.2 CELF1 FNBP4 OR8K3 CLP1 GLYATL1 AP002358.1 OSBP ENSG00000255139
PATL1 STX3 MRPL16 PTGDR2 ZP1 TMEM109-DT LINC02954 MYRF-AS1 BEST1 RPS2P37 LINC02733 AP003064.2 ZBTB3 TMEM179B SNHG1 SNORD25 SNORD27 SNORD26 PLAAT5 PLAAT3 AP006333.2 FKBP2 LOC114841035 AP003774.1 SF1
ENSG00000269038 ATG2A NEAT1 ENSG00000289259 MALAT1 AP000769.2 TALAM1 ENSG00000254762 YIF1A BRMS1 B4GAT1 B4GAT1-DT AP001107.5 RBM14 RBM14-RBM4 TOP6BL KDM2A POLD4 CLCF1 ENSG00000256514 AP003419.3 ACY3 KMT5B C11orf24 LOC105369363
PPP6R3 AP007216.2 SHANK2 ARAP1 STARD10 FAM168A RAB6A AP002770.1 POLD3 RNF169 AP001922.6 MOGAT2 DGAT2 DGAT2-DT MYO7A RSF1 AAMDC INTS4 USP35 KCTD21 FAM181B RAB30 PCF11 CCDC90B ENSG00000255234
LOC124902727 ENSG00000276179 TMEM126B SYTL2 PICALM RNU6-560P LOC101929104 TUBB4BP4 ENSG00000233737 CEP295 SNORD6 SNORA32 SNORA25 AMOTL1 CWC15 KDM4D MAML2 CCDC82 TRPC6 KIAA1191P2 CEP126 AP000942.2 ENSG00000271600 MMP10 WTAPP1
CASP4 AASDHPPT KBTBD3 AP003173.1 CWF19L2 SLN SLC35F2 ACAT1 AP002433.1 C11orf65 POGLUT3 RNU2-60P ALG9 DLAT BCO2 NCAM1 RNU7-187P AP002755.1 ENSG00000252870 LINC02703 SIK3 AP000936.1 FXYD2 FXYD6 MPZL3
TMEM25 TTC36-AS1 DPAGT1 ENSG00000289124 ARHGEF12 CRTAM GRAMD1B OR8G1 OR8B5P MSANTD2 MSANTD2-AS1 PKNOX2 PKNOX2-DT STT3A ENSG00000149557 CHEK1 ENSG00000288907 CDON ARHGAP32 ENSG00000255358 ENSG00000279497 ENSG00000279711 SLC6A12 LOC105369595 NINJ2
AC004803.1 ENSG00000271500 ENSG00000256721 RHNO1 ENSG00000234589 TIGAR SCNN1A LTBR NCAPD2 MRPL51 ENSG00000255966 ZNF384 ENSG00000289303 USP5 LPCAT3 CLSTN3 AC018653.3 PEX5 AC018653.1 NECAP1 ENSG00000279865 GABARAPL1 TAS2R7 ETV6 DUSP16
AC022276.1 AC092112.1 H2AJ ENSG00000289909 EPS8 STRAP DERA MGST1 LMO3 PIK3C2G PLCZ1 AC087242.1 PLEKHA5 AEBP2 IAPP AC008250.2 CMAS ETNK1 ETNK1-DT LINC02955 SOX5-AS1 AC092794.1 AC087239.1 ENSG00000289928 FAM133GP
RASSF8-AS1 AC022509.4 ENSG00000255968 FAR2-AS1 DENND5B ETFBKMT ENSG00000256372 RESF1 ENSG00000255760 RNU6-494P FGD4 ALG10 ALG10B KIF21A ENSG00000229899 CNTN1 AC090630.1 GXYLT1 PUS7L IRAK4 ENSG00000273015 LOC124902923 LOC124900322 ENSG00000280054 ATP6V1FP2
ZNF641 AC090115.1 ENSG00000257763 ADCY6 ADCY6-DT ENSG00000291295 DNAJC22 BCDIN3D AQP5-AS1 RACGAP1 ENSG00000271490 SLC11A2 RNU6-1273P LETMD1 SCN8A TAMALIN KRT80 KRT87P KRT5 SP1 MAP3K12 ATF7 ATF7-NPFF ENSG00000273046 LINC03234
LOC100240735 SMUG1 CBX5 HNRNPA1 ENSG00000289154 NFE2 COPZ1 ENSG00000258086 AC079313.2 PDE1B SUOX RPS26 AC034102.3 ERBB3 RPL41 ZC3H10 MYL6B MYL6 MYL6B-AS1 ENSG00000144785 CNPY2 STAT2 ATP5F1B NEMP1 STAT6
LINC03235 LRIG3-DT RNU6-279P MON2 XPOT TBC1D30 ENSG00000256083 AC073530.1 CAND1 LINC02408 LINC02420 IFNG-AS1 RPL39P28 ENSG00000251301 FRS2 BEST3 RAB3IP RAB3IP-DT CNOT2 PRANCR TBC1D15 LINC02445 LINC02882 ATXN7L3B CAPS2
GLIPR1L2 GLIPR1 NAP1L1 PPP1R12A PPP1R12A-AS1 AC090680.1 MGAT4C AC010201.1 ENSG00000279939 ATP2B1 ATP2B1-AS1 AC090016.1 LINC02404 AC025164.2 CLLU1 ENSG00000266923 MTCH2P2 LOC105369908 CRADD PLXNC1 AC073655.3 TMCC3 VEZT ENSG00000289476 MIR3685
USP44 PGAM1P5 ENSG00000276398 ENSG00000278802 TMPO TMPO-AS1 ANKS1B AC078916.1 GAS2L3 CHPT1 AC010205.1 ENSG00000258230 WASHC3 C12orf42-AS1 AC068643.1 TDG UQCC6 ENSG00000288744 AC089985.1 C12orf75-AS1 RFX4 RIC8B ENSG00000257545 AC007695.1 ABTB3
RNA5SP371 CORO1C SVOP ENSG00000279630 ACACB FAM222A-AS1 IFT81 ATP2A2 ENSG00000289311 VPS29 PPP1CC LOC124903094 NAA25 TRAFD1 AC125603.3 ENSG00000290033 ENSG00000258285 TAOK3 LOC105370024 PRKAB1 RNU4-2 SIRT4 COQ5 ANAPC5 RNF34
MTRFR ENSG00000178882 NCOR2 ENSG00000279334 UBC MIR5188 AC122688.2 AC117373.1 RAN SFSWAP AC138466.3 P2RX2 CRYL1 ENSG00000226507 SACS RN7SL741P ENSG00000232162 RPL21 ENSG00000234772 ENSG00000275294 SNORA27 SNORD102 ENSG00000229609 ENSG00000180389 UBL3
LINC00572 ENSG00000122043 LINC00365 ENSG00000279499 KATNAL1 TEX26-AS2 FRY ENSG00000226968 ENSG00000230300 STARD13 STARD13-AS ENSG00000288767 RFC3 DCLK1 ALG5 EXOSC8 LINC00547 TRPC4 ENSG00000287477 FREM2 ENSG00000215483 ENSG00000288542 WBP4 RNU6-74P ENSG00000139656
ENSG00000230731 ENSG00000280357 ZC3H13 CPB2-AS1 LRRC63 AL139801.1 LINC01198 FNDC3A CDADC1 ENSG00000288743 RCBTB1 ENSG00000277752 INTS6 INTS6-AS1 RN7SL320P SUGT1 SUGT1-DT TDRD3 AL158038.1 ATXN8OS KLHL1 ENSG00000289644 LINC00347 LMO7 ENSG00000224933
LOC124903185 SCEL EDNRB OBI1-AS1 OBI1 RBM26 RBM26-AS1 NDFIP2 NDFIP2-AS1 LINC00382 ENSG00000281721 ENSG00000229246 AL590807.1 LINC00410 MIR17HG ENSG00000234267 ENSG00000286334 STK24 RPL7L1P12 ENSG00000260992 GPR183 CLYBL ENSG00000287330 MIR2681 ERCC5
AL163534.1 AL354741.1 AL445649.1 ENSG00000227248 TNFSF13B ENSG00000236053 PRECSIT AL442128.2 ARHGEF7 AL353704.2 TUBGCP3 MCF2L AL137002.1 CUL4A LINC00454 CDC16 OR4Q3 PARP2 AL355075.4 RPPH1 OSGEP APEX1 ENSG00000259060 ANG NDRG2
AL161668.1 SALL2 TRAV40 TRD-AS1 TRAC OXA1L OXA1L-DT REM2 RBM23 ENSG00000237054 AJUBA PSMB5 CDH24 LOC105370705 SLC7A8 ENSG00000270433 IPO4 AL136295.17 ENSG00000258107 G2E3-AS1 AL355112.1 ARHGAP5 AL136298.1 SPTSSA SNX6
BAZ1A BRMS1L AL162311.3 LINC00609 MBIP AL132857.1 SLC25A21 SLC25A21-AS1 ENSG00000289903 TTC6 GEMIN2 MIA2 FBXO33 LOC105370460 MIS18BP1 LINC02303 RPS29 RN7SL1 LRR1 RN7SL2 AL627171.1 ENSG00000282885 ENSG00000289531 DMAC2L CDKL1
AL359397.1 TRIM9 TXNDC16 GPR137C GNPNAT1 GNPNAT1-DT FERMT2 AL163953.1 CNIH1 CGRRF1 SAMD4A KTN1 CCDC198 ENSG00000259039 DAAM1 ENSG00000258782 LRRC9 PCNX4 PCNX4-DT AL049874.3 TRMT5 SLC38A6 CDC50B HIF1A ENSG00000258777
ENSG00000288928 SYT16 ENSG00000259142 WDR89 LOC105370532 SGPP1 AL161756.1 PLEKHG3 GPX2 AL355076.2 MIR4708 AL157997.1 PALS1 MIR5694 ENSG00000258623 RPL12P7 ENSG00000289626 ZFP36L1 ACTN1 ENSG00000258957 SRSF5 LOC646548 SLC8A3 RN7SL683P SIPA1L1
ENSG00000239544 ENSG00000258813 ACOT1 LINC02274 PTGR2 ENSG00000258653 AC005520.5 AC013451.2 ACYP1 TGFB3 ALKBH1 SLIRP AC009396.2 NRXN3 STON2 ENSG00000258826 HISLA KCNK10 ENSG00000283627 ENSG00000258380 CALM1 TTC7B-AS2 DGLUCY AL135818.2 PPP4R3A
TRIP11 AL049839.3 TUNAR BDKRB2 ENSG00000258691 PAPOLA ENSG00000260806 ENSG00000274884 ENSG00000275134 SNORD114-5 LOC124903418 ENSG00000200832 LOC124903417 LOC124903420 SNORD114-20 SNORD114-23 SNORD114-22 SNORD114-21 SNORD114-28 SNORD114-27 SNORD114-31 LOC124903422 MIR654 MIR300 MIR376B
MIR376A2 MIR376A1 ENSG00000224078 SNORD115-46 LINC02346 GABRB3 FMN1 CHRM5 EMC7 PGBD4 GOLGA8A DPH6 DPH6-DT CDIN1 AC078909.2 LINC02345 LINC01852 SPRED1 RASGRP1 LOC105370777 ENSG00000137843 IVD RPUSD2 KNL1 C15orf62
CHAC1 UBR1 SHF AC051619.8 AFG2B BLOC1S6 ENSG00000260170 RNU6-1014P SEMA6D SPPL2A LYSMD2 RNU6-90P AC023906.3 ENSG00000231169 PIGB PIGBOS1 MIR628 POLR2M ENSG00000289948 ALDH1A2 AC018904.2 GCNT3 AC009654.1 ENSG00000240163 ENSG00000273721
AC107241.1 TLN2 AC103740.2 AC079328.2 AC007950.2 ZNF609 PARP16 SNORA24B RNU5A-1 RNU5B-1 ENSG00000289992 RPL9P25 MAP2K1 SMAD3 CALML4 ENSG00000273851 AC027237.4 LINC02205 UACA PKM ARIH1 ENSG00000261423 ENSG00000259440 CD276 LOXL1-AS1
STRA6 ENSG00000259562 SKIC8 AC090607.5 MORF4L1 ENSG00000279235 RASGRF1 EFL1 SAXO2 ENSG00000259315 ENSG00000279758 SH3GL3 ABHD2 AC013565.3 RNU7-195P POLG POLG-DT MIR5094 SEMA4B ENSG00000270322 AC091167.5 ZNF774 VPS33B VPS33B-DT AC068831.6
ENSG00000284946 ENSG00000258665 CRAT37 ENSG00000289066 AC091544.2 AC106028.3 CHD2 ENSG00000289017 MCTP2 ENSG00000287328 AC012409.4 NR2F2-AS1 ENSG00000259424 TTC23 LRRC28 SSTR5 SSTR5-AS1 UBE2I AC120498.9 BAIAP3 JPT2 HAGH FAHD1 AC009065.5 ABCA3
KCTD5 ENSG00000279901 FLYWCH2 LOC100128770 AC025283.2 CREBBP TFAP4 GLIS2 UBALD1 ZNF500 UBN1 GLYR1 ABAT HAPSTR1 AC012178.1 ENSG00000261617 AC007221.1 ENSG00000283221 GRIN2A TVP23A DEXI ZC3H7A AC010654.1 AC007601.2 LOC124900383
AC109597.2 SYT17 LOC124903658 TMC5-AS1 ENSG00000263237 THUMPD1 METTL9 AC005632.3 LINC01567 LCMT1 LCMT1-AS1 ZKSCAN2 ZKSCAN2-DT KDM8 RNY1P10 TUFM SEZ6L2 ASPHD1 ZNF768 ENSG00000278922 ZNF764 ZNF688 AC002310.2 ENSG00000260899 TMEM265
VPS35 ORC6 CBLN1 SYNAGE ZNF423 CNEP1R1 CYLD ENSG00000261047 AC007347.1 LINC02140 LOC105371272 AC106742.1 AC007495.1 ENSG00000279523 ENSG00000261439 AC009102.1 AC092140.1 MT1B ENSG00000260828 ADGRG1 LOC388282 CNGB1 CFAP263 ENSG00000288854 MATCAP1
ELMO3 AC027682.4 RNA5SP429 TANGO6 TMED6 ENSG00000259900 AARS1 DDX19B ENSG00000260537 COG4 SF3B3 CMTR2 LOC102723786 ZNF23 ENSG00000247324 ZNF19 AP1G1 ATXN1L ZNF821 AC009127.1 IST1 ENSG00000289937 PMFBP1 ENSG00000279591 ZFHX3
ENSG00000261227 AC099508.1 BCAR1 ENSG00000280152 KARS1 ENSG00000166848 ENSG00000260797 MON1B AC079414.3 WWOX-AS1 AC009159.2 ENSG00000278985 BCO1 GAN ENSG00000289067 ENSG00000279294 HSD17B2 OSGIN1 HSDL1 AC092275.1 CLMB IRF8 C16orf95 C16orf95-DT AC010536.2
ENSG00000260498 AC126696.1 ENSG00000260420 AC134312.6 MVD SNAI3-AS1 SNAI3 ZNF778-DT CMPK1P2 ENSG00000197912 CDK10 LINC02166 WDR81 MIR22HG RPA1 SMYD4 DPH1 ASPA P2RX5 P2RX5-TAX1BP3 CAMKK1 CYB5D2 AC004771.4 CAMTA2 AC004771.3

Transcription factor: PDX1 (pancreatic and duodenal homeobox 1)
